# PITX1 (paired like homeodomain 1)

Organism: Homo sapiens
Source: GTRD 20.06
Method: at least one ChIP-seq meta-cluster of the factor in the promoter, -1000 to +100 bp from the transcription start site

Bound genes (381):
AAGAB, ABHD11, ABHD2, AC004771.4, AC011491.3, AC013565.3, AC020978.4, AC023794.6, AC026191.1, AC027644.3, AC092119.2, AC093512.1, ACADSB, ACKR2, ACTR2, ADGRF3, ADPGK, AGBL5, AGBL5-AS1, AGPAT1, AHCYL1, AK3, AL162311.3, ALDOA, ALG11,
ALG3, AMN, AMN1, AMN1-AS1, ANAPC5, ANKFY1, ANKRD13C, ANKRD13C-DT, ANKZF1, AP002433.1, APBB3, APPBP2, ARAP1, ARID4A, ARL6IP1, ARMC10, ARMH4, ASH2L, ATAD1, ATG9A, ATP6V1D, ATP7B, BAZ1B, BLOC1S5, BLOC1S5-TXNDC5,
BNIP1, BOD1L1, BRAF, BRAP, BRK1, BUD13, BUD13-DT, C20orf96, C5orf24, C8orf44, CADM4, CAPS2, CBX5, CCDC121, CCDC127, CCDC163, CCDC97, CCNB1, CCT3, CD27-AS1, CDC7, CENPK, CENPL, CENPQ, CEP85,
CFAP298, CFAP298-TCP10L, CFAP65-AS1, CLIC1, COMMD1, COQ10B, COX15, COX19, CRB3, CROCCP2, CRYZL1, CSNK2A1, CUTC, CYP51A1, DARS2, DDX46, DDX55, DESI1, DHODH, DIMT1, DLEU2, DMAC2, DMXL1, DNAJB12, DTL,
DUSP19, EARS2, ECE2, EEF1A1, EFHC1, EIF1, EIF2B4, EIF2S1, ELP6, EMC4, ENC1, ENSG00000171570, ENSG00000176124, ENSG00000183308, ENSG00000184220, ENSG00000186301, ENSG00000226580, ENSG00000233937, ENSG00000237054, ENSG00000247199, ENSG00000249494, ENSG00000252211, ENSG00000254791, ENSG00000255663, ENSG00000255966,
ENSG00000256950, ENSG00000258325, ENSG00000259349, ENSG00000260342, ENSG00000260774, ENSG00000261071, ENSG00000268230, ENSG00000270024, ENSG00000271538, ENSG00000271991, ENSG00000273217, ENSG00000276089, ENSG00000277553, ENSG00000278013, ENSG00000279584, ENSG00000280161, ENSG00000282682, ERBB3, ESRP2, EWSAT1, EXOC8, FAABTP, FADS1, FAM114A2, FAM174B,
FAR1, FBL, FBXL13, FBXL18, FBXO22, FBXO38, FEM1B, FIS1, FNIP1, FRMD5, FSIP1, G3BP1, GAPDH, GAU1, GCDH, GIN1, GLOD4, GNAI2, GON7, GPN1, GPRC5A, GRPEL2, GTF2IRD1P1, GUK1, GUSB,
H2AZ2-DT, H2BC7, HERC1, HIGD2A, HMGXB3, HNRNPA1, HYAL3, ICAM3, IFNAR1, IK, IKZF5, IL17RA, INTS7, IPO11, IPPK, IQCH, ITFG2, ITFG2-AS1, ITSN1, KATNBL1, KDM4A, KIAA1549, KLHDC10, LEO1, LINC00933,
LMO7, LNPEP, LOC100652758, LOC101927702, LOC105370532, LSM1, LSR, LYRM7, LZIC, MAF1, MAK16, MAN2C1, MANBA, MAP2K3, MAPK14, MBD1, MCEE, MED18, MEPCE, MFAP3, MFSD11, MGAT1, MIR375, MIR5091, MLEC,
MLF2, MMAB, MMUT, MPHOSPH10, MPND, MRM3, MRPL51, MRPL55, MSH5, MTHFD1, MVD, MVK, NAA25, NAA80, NCAPD2, NDUFA2, NMNAT1, NOL7, NOP16, NR1H2, NT5C3A, NUP42, OCIAD1, ORC2, OXSR1,
PA2G4, PARP3, PCCB, PCDH1, PCSK9, PGGT1B, PIP5K1B, PML, PPCS, PPIL2, PPIP5K2, PPM1A, PPM1D, PPP1R12A, PPP4R3B, PPRC1, PPTC7, PPWD1, PRMT1, PRMT2, PSMA3-AS1, PSMD12, PSMD9, PTBP1, PTMA,
PXN-AS1, R3HDM1, RAB10, RAB11A, RAB4B, RABGEF1, RABIF, RBM12B, RBM12B-DT, RBM7, RCCD1, RFC2, RHEB, RN7SL521P, RNF34, RNU5A-1, RNU6-1, RNU6-681P, RPLP0, RPS12, RPS17, RPS6KB1, RRP9, RUSC1, SAMM50,
SCYL3, SDHA, SELENOI, SELENOT, SEPHS2, SERP1, SERTAD3, SHARPIN, SLC11A2, SLC25A12, SLC25A45, SLC30A5, SLC35A4, SLC35E3, SLC38A1, SLC38A10, SLC52A3, SLC67A1, SMG9, SMIM2-AS1, SNAI3-AS1, SNORD101, SNRPA1, SNRPA1-DT, SNX17,
SPAG7, SPATS2L, SPEF2, SPRTN, SPTY2D1, SREK1, SRGAP3, SRSF2, STAP2, STARD10, STOML1, SYNCRIP, SYNGR4, TAPBPL, TBC1D19, TCEANC2, TDG, TFAM, THBS4, THUMPD3, TMEM143, TMEM14C, TMEM42, TMEM59, TMEM62,
TRIM26, TSACC, TTC1, TTC32, TUBD1, TULP3, UBE2Q2P1, UBFD1, UBLCP1, UBR7, UBTD2, UIMC1, UQCC6, UQCRC2, VAMP1, VCPIP1, VPS18, VSIG10, WDR89, XRCC6, YEATS4, ZBTB17, ZCWPW1, ZMYND12, ZNF184,
ZNF3, ZNF398, ZNF497, ZNF669, ZNF740, ZRANB3
